Gene set: U251 Nuclear N1 30609389
Species: Homo sapiens
Database: Enrichr library SubCell BarCode
Set type: proteins located in a subcellular compartment
Resource: http://www.subcellbarcode.org/

Genes (671):
ABCA5, ACTR5, ADARB1, AGO1, AGO3, AGO4, AHDC1, ALKBH2, ANAPC15, APOBEC3C, APOBEC3F, ARID4B, ASF1A, ASXL1, ATRAID, ATXN7, ATXN7L2, ATXN7L3, BAP1, BATF3, BBX, BCAS2, BCLAF1, BDP1, BEND7,
BLM, BOK, BRD9, BRMS1, BRMS1L, BTBD2, BUD13, C11ORF48, C19orf53, C1D, C1orf35, C2orf42, C8orf33, CAPRIN2, CASC3, CBX4, CBX6, CBX7, CCDC9, CCDC9B, CCNC, CD2BP2, CDC23, CDC27, CDC5L,
CDK13, CDK19, CDK8, CENATAC, CHD3, CHD6, CHD7, CHLSN, CIBAR2, CIRBP, CKAP2L, CMAS, CRAMP1, CRYBG1, CTCF, DCAF4, DCLRE1A, DDX23, DDX55, DDX60L, DEPDC1, DGCR8, DHX36, DHX37, DHX57,
DHX9, DIMT1, DNTTIP1, DROSHA, EDC4, ELAVL2, ELF4, EME1, EMSY, EP400, EPC1, EPC2, ERCC6, ERH, ERI1, ESF1, EXOSC1, EXOSC10, EXOSC2, EXOSC3, EXOSC4, EXOSC5, EXOSC6, EXOSC7, EXOSC8,
EXOSC9, EZH1, FAAP20, FAM111A, FAM111B, FAM120A, FAM120C, FANCB, FANCM, FAU, FBXL14, FBXL6, FBXO11, FBXO8, FBXW4, FGF12, FGFR1OP2, FIZ1, FMR1, FXR1, FXR2, G3BP2, G6PC3, GATAD1, GEMIN2,
GEMIN4, GEMIN8, GIN1, GLI4, GLYR1, GON4L, GPATCH3, GTF3C1, GTF3C2, GTF3C3, GTF3C4, GTF3C5, GZF1, H1-10, H1-6, HBP1, HELZ2, HJURP, HNRNPA0, HNRNPAB, HNRNPD, HNRNPM, HNRNPU, HNRNPUL1, HP1BP3,
IFI16, IGF2BP2, IGF2BP3, IGHMBP2, ILF2, ILF3, ING1, ING2, ING3, INO80, INO80C, INO80D, INO80E, INTS1, INTS2, INTS4, INTS5, INTS6, INTS8, JARID2, KAT2A, KAT2B, KAT5, KCNK2, KDM2B,
KIF18A, KIN, KMT2C, KRT75, KRT84, KXD1, LAMA1, LARP1, LARP1B, LARP4B, LCA5, LRRC75A, LSM14B, MAP7D1, MBD4, MBTD1, MCPH1, MED1, MED10, MED11, MED12, MED12L, MED13, MED13L, MED14,
MED16, MED17, MED19, MED22, MED23, MED24, MED27, MED31, MED4, MED6, MED7, MED8, MED9, MEST, METTL16, METTL18, MGP, MIDEAS, MKRN1, MOV10, MPHOSPH6, MRPS18C, MSI2, MSL1, MSL2,
MSL3, MTREX, MUS81, MVP, MYNN, MYO1D, MZF1, MZT2A, NCBP1, NCBP2, NEURL1B, NFRKB, NFX1, NKAPD1, NMNAT1, NOL12, NOP9, NPM1, NPM3, NSUN2, NSUN5, NUCLEOLIN, NUFIP1, NUSAP1, ORMDL2,
PABPC1, PABPC4, PARP4, PATZ1, PCGF2, PDCD7, PEDS1, PELP1, PGBD1, PHC1, PHC2, PHETA1, PHF10, PHF12, PHF19, PHF20, PHF6, PLRG1, POLQ, POLR1E, POLR1G, POLR3A, POLR3B, POLR3D, POLR3E,
POLR3K, POP1, POP4, POP5, POP7, PRDM10, PRDM15, PRKDC, PRKRA, PRPF19, PRPF3, PRPF31, PRPF4, PRPF6, PRPF8, PRR3, PRRC2C, PTN, PUM2, PURA, PURB, PYM1, RAB11FIP5, RALYL, RBM3,
RBM42, RBM47, RBM7, RBMS1, RBMS3, RBMX2, RC3H2, RECQL5, REPIN1, RESF1, REST, RFC1, RFC3, RIOX2, RMND5B, RMP64, RNF2, RNF26, RNPC3, ROS1, RPL10, RPL10A, RPL11, RPL12, RPL13,
RPL13A, RPL14, RPL15, RPL18, RPL18A, RPL19, RPL21, RPL22, RPL23A, RPL24, RPL26, RPL27, RPL27A, RPL28, RPL29, RPL3, RPL30, RPL31, RPL32, RPL34, RPL35, RPL35A, RPL36, RPL36AL, RPL37,
RPL37A, RPL4, RPL5, RPL6, RPL7, RPL7A, RPL8, RPL9, RPLP0, RPLP1, RPLP2, RPP14, RPP21, RPP25L, RPP30, RPP38, RPP40, RPS10, RPS11, RPS12, RPS13, RPS14, RPS15, RPS16, RPS18,
RPS19, RPS2, RPS20, RPS23, RPS24, RPS25, RPS27A, RPS28, RPS29, RPS3, RPS3A, RPS5, RPS6, RPS7, RPS8, RSBN1, RSBN1L, RUSC2, SAP130, SAP30, SAP30L, SART1, SART3, SCMH1, SDAD1,
SECISBP2, SENP5, SETBP1, SGO2, SHPRH, SIGMAR1, SIN3A, SIN3B, SINHCAF, SIRT7, SLX4IP, SNRNP200, SNRNP27, SNRNP35, SNRNP40, SNRNP48, SP110, SPATS2, SPATS2L, SPOUT1, SPTY2D1, SRBD1, SRP14, SRP9, SRPK1,
SRPK2, SRSF1, SRSF3, SRSF4, SRSF5, SRSF6, STAU1, STAU2, SUDS3, SUPT20H, SUPT3H, SUPT7L, SYNCRIP, SYNM, TADA1, TADA2B, TAF10, TAF1A, TAF1B, TAF1C, TAF1D, TAF5L, TAF6L, TAF9B, TARBP2,
TCEANC2, TCTN3, TDRD3, TEP1, TFPT, THAP11, THAP12, THAP3, THAP4, THAP7, THOC1, THOC2, THOC5, THOC6, THOC7, THRAP3, TIGD5, TM7SF3, TMA16, TMEM254, TMEM33, TNRC6B, TOP1, TOP3B, TOPORS,
TPGS1, TPP2, TRIM27, TRIM56, TRIP12, TRMT1L, TRMT2A, TRMT6, TRMT61A, TRO, TRRAP, TSPYL1, TUT7, TXNL4A, UBR5, UPF1, UPF3A, UPF3B, USP39, UTP23, WDR24, WDR25, WDR5, WDR76, WRN,
YBX1, YBX3, YTHDC1, YTHDC2, YY1AP1, ZBED6, ZBTB11, ZBTB21, ZBTB24, ZBTB26, ZBTB41, ZBTB47, ZBTB48, ZBTB6, ZBTB7A, ZC3H10, ZC3H4, ZC3H6, ZC3H7B, ZC3H8, ZCCHC17, ZCCHC3, ZCCHC4, ZCCHC8, ZCRB1,
ZFAT, ZFC3H1, ZFP30, ZFP37, ZFP64, ZFP82, ZFP90, ZIK1, ZKSCAN2, ZKSCAN8, ZMAT3, ZMAT5, ZMYND8, ZNF101, ZNF112, ZNF12, ZNF121, ZNF124, ZNF136, ZNF142, ZNF16, ZNF160, ZNF180, ZNF182, ZNF184,
ZNF189, ZNF197, ZNF211, ZNF212, ZNF22, ZNF222, ZNF234, ZNF250, ZNF260, ZNF264, ZNF267, ZNF268, ZNF274, ZNF275, ZNF276, ZNF28, ZNF282, ZNF304, ZNF317, ZNF320, ZNF324, ZNF324B, ZNF335, ZNF337, ZNF341,
ZNF346, ZNF354A, ZNF358, ZNF37A, ZNF385A, ZNF394, ZNF398, ZNF407, ZNF408, ZNF416, ZNF417, ZNF430, ZNF431, ZNF432, ZNF449, ZNF468, ZNF48, ZNF480, ZNF483, ZNF484, ZNF506, ZNF510, ZNF526, ZNF530, ZNF548,
ZNF549, ZNF550, ZNF551, ZNF555, ZNF561, ZNF567, ZNF569, ZNF57, ZNF574, ZNF584, ZNF587, ZNF587B, ZNF592, ZNF593, ZNF600, ZNF611, ZNF613, ZNF614, ZNF615, ZNF616, ZNF624, ZNF627, ZNF628, ZNF629, ZNF649,
ZNF652, ZNF653, ZNF667, ZNF672, ZNF675, ZNF687, ZNF689, ZNF696, ZNF697, ZNF7, ZNF701, ZNF71, ZNF721, ZNF746, ZNF749, ZNF765, ZNF768, ZNF770, ZNF771, ZNF772, ZNF776, ZNF777, ZNF780A, ZNF787, ZNF799,
ZNF805, ZNF808, ZNF816, ZNF823, ZNF836, ZNF841, ZNF850, ZNF90, ZNF91, ZNF92, ZNF93, ZNHIT3, ZNHIT6, ZRSR2, ZSCAN16, ZSCAN21, ZSCAN25, ZSCAN29, ZSCAN31, ZSCAN9, ZXDC
